# protein demethylase activity

Organism: Rattus norvegicus
Source: Gene Ontology annotations
Aspect: molecular function
Evidence codes: IBA biological aspect of ancestor; IEA electronic annotation; ISO sequence orthology; ISS sequence or structural similarity

Catalysis of the removal of a methyl group from a protein.

Genes annotated directly (5):
- Jmjd1c (jumonji domain containing 1C): enables, IEA; ISO
- Jmjd6 (jumonji domain containing 6, arginine demethylase and lysine hydroxylase): enables, ISO
- Kdm1a (lysine demethylase 1A): enables, ISO
- Riox1 (ribosomal oxygenase 1): enables, ISS; IEA; ISO
- Rsbn1l (round spermatid basic protein 1-like): enables, IBA

Further genes annotated to more specific terms (26):
- Rsbn1 (round spermatid basic protein 1)
- Kdm4c (lysine demethylase 4C)
- Uty (ubiquitously transcribed tetratricopeptide repeat containing, Y-linked)
- Kdm8 (lysine demethylase 8)
- Kdm3a (lysine demethylase 3A)
- Hr (HR, lysine demethylase and nuclear receptor corepressor)
- Kdm5c (lysine demethylase 5C)
- Kdm5b (lysine demethylase 5B)
- Kdm6a (lysine demethylase 6A)
- Rad23a (RAD23 nucleotide excision repair protein A)
- Kdm4b (lysine demethylase 4B)
- Kdm4a (lysine demethylase 4A)
- Kdm7a (lysine demethylase 7A)
- Kdm6b (lysine demethylase 6B)
- Kdm2b (lysine demethylase 2B)
- Kdm3b (lysine demethylase 3B)
- Riox2 (ribosomal oxygenase 2)
- Phf8 (PHD finger protein 8)
- Rad23b (RAD23 nucleotide excision repair protein B)
- Kdm1b (lysine demethylase 1B)
- Phf8l (PHD finger protein 8 like)
- Phf2 (PHD finger protein 2)
- Kdm4d (lysine demethylase 4D)
- Kdm2a (lysine demethylase 2A)
- Kdm5a (lysine demethylase 5A)
- Kdm5d (lysine demethylase 5D)

Identifier: GO:0140457
Parent terms: is a demethylase activity; is a catalytic activity, acting on a protein
Child terms with annotated genes: histone demethylase activity (30)
